abnormal synaptic vesicle recycling
Mus musculus (genes given as human orthologs), Harmonizome dataset MPO Gene-Phenotype Associations

any functional anomaly in the process of the fusion of a subpopulation of synaptic vesicles with the cell membrane at the active zone, the subsequent endocytosis back from the plasma membrane, the refilling of these vesicles with neurotransmitters, and trafficking back to the active zone pool of vesicles (Mammalian Phenotype Ontology, MP_0004770)

Link: http://www.informatics.jax.org/searches/Phat.cgi?id=MP:0004770
Set type: phenotype
Association: gene-phenotype associations from phenotyping studies of knockout mice
Measurement: association by various assays depending on phenotype

Genes (13):
STON2, DBNL, CALY, DNAJC6, CC2D1A, ITSN1, SYN1, STX1A, DNM1, AMPH, UNC13A, PIP5K1C, STX1B
